Organism: Homo sapiens
Source: Probes & Drugs

Targets (11):
- ESRRG (estrogen related receptor gamma): modulator
- LMNA (lamin A/C): biochemical pActivity 8.6
- PGR (progesterone receptor): biochemical pActivity 7.48
- AR (androgen receptor): biochemical pActivity 6.02
- NR1I2 (nuclear receptor subfamily 1 group I member 2): cellular pActivity 4.5
- CHRM1 (cholinergic receptor muscarinic 1): cellular pActivity 4.64
- ABCB11 (ATP binding cassette subfamily B member 11): biochemical pActivity 4.79
- NR3C1 (nuclear receptor subfamily 3 group C member 1): agonist; biochemical pActivity 8.93; cellular pActivity 8.76; drug target
- ESRRB (estrogen related receptor beta): modulator
- HIF1A (hypoxia inducible factor 1 subunit alpha): biochemical pActivity 8.3
- ESRRA (estrogen related receptor alpha): modulator

Compound: DESOXIMETASONE
